# SOX1 (SRY-box transcription factor 1)

Organism: Homo sapiens
Source: ChEA3 tissue library, fibroblast
Content: genes co-expressed with the factor in samples of this tissue

Co-expressed genes (300):
FAM181A, BTBD17, SEM1P1, RP11-156G14.6, PHOX2B, RP11-291C6.1, RFPL4AP1, MRPS36P4, RP11-303G3.6, CUZD1, CTC-559E9.12, CRHBP, CDX4, RP11-566F5.1, PPM1AP1, RP11-62H7.3, RHO, ZNF285BP, CRB2, IL18RAP, CHGA, BEST4, POU3F4, RP11-357K9.2, TRAV18,
XKR7, CENPVL3, RP11-209D20.2, TRAPPC13P1, CTD-2010I16.1, DIRC3, AADACL3, TOPAZ1, TMEFF2, KCNIP1, BOLA2P3, SLAMF9, OPTC, COL2A1, IGDCC3, RP11-96L14.8, KLHL14, DBX1, OR2S2, EEF1DP4, C2CD4C, CPNE9, CFAP144, RP11-71H17.1, SIT1,
PRSS33, SPATA31A3, TRAV8-3, RP11-216N21.2, RPS18P6, WNT1, LINGO1, RPE65, SAPCD2P3, VSIG2, RNF2P1, CLDN6, PDYN, LSR, SLC16A9, PCDH1, ABCC8, CCDC63, AC007326.9, MEGF10, RP11-478C6.4, SLC38A8, HCN4, UGT2B26P, SCGB1D1,
PVALEF, FGF3, RP11-216M21.4, FAM90A27P, CRYAA, GRIK3, AC138028.1, REG1B, OR9A1P, LRRC4B, SNAI1P1, CCDC166, SYT3, CETN4P, HTR1A, OR6B2, NXPH2, HTR3A, SLITRK2, MTND2P11, ABCA12, SALL3, OR2M5, CCDC177, C1QL2,
MAGEA7P, C7orf33, ZNF285CP, RAC1P8, RP11-536C10.20, RP11-60C6.3, WBP1LP1, RP11-500M10.1, RP11-59E19.3, AC016907.2, IGHV3-57, OR7E25P, VN1R96P, RP11-589F4.2, AC062016.3, IFNWP18, OR4C14P, IGKV1-37, CTD-2564P9.3, OR4A18P, IGHEP1, GTF2IP3, KRTAP12-2, RP11-983G14.2, AC006022.4,
OR6C74, OR5L2, UGT2B25P, OR13C8, CLDN25, OR4D11, CBLN4, RP11-127H13.1, VN1R9P, AC079776.6, RP11-266I3.9, MTCYBP20, OR7E8P, TSPY10, OR5M8, IGHV3-42, IGHV1OR15-3, BECN1P2, OR4C9P, OR10T2, AC069513.1, RP11-813N20.2, OR4V1P, CT45A2, OR4G1P,
OR1G1, AC012075.1, RP13-977E11.1, AC092646.1, CH507-236L23.4, FAM90A6P, AGGF1P4, PRSS58, CLDN17, RP11-61D1.3, OR4A46P, OR52E6, RP3-492P14.2, TARS2P1, CTD-2343P13.1, AC016908.1, USP17L18, RP11-554D14.1, OR4K1, OR11H4, ANHX, ANKRD26P2, DUX4L25, RP11-810K23.10, RP11-91K8.4,
RP11-983G14.5, TRIM43CP, EIF2AP4, DUX4L20, DUX4L22, DUX4L23, DUX4L24, RNASE9, FAM90A14, OR4A43P, RP11-638L3.2, KRTAP10-5, FAM90A5, MAGEB16, KRTAP4-6, RP4-555N2.4, MGAT2P2, GLYATL3, LRIT2, OR1X5P, RP1-272E8.2, RP11-775A1.2, IGSF9, RP11-646J21.7, TMEM114,
SPATA31D2P, RP11-321E2.8, CTC-344H19.6, CSHL1, CYP11B2, FNDC3CP, SSU72L2, NKX6-3, AC007115.3, GCSHP1, GSTA7P, GUCA2B, RP11-90K18.1, MMRN1, GHC-602D8.2, SALL4P2, RP11-81M19.1, RP11-314A15.2, RP11-402P6.15, CEACAM18, IL22RA2, AP001425.14, RP11-368M16.10, LGALS2, RP11-68L18.2,
TNP2, DSCR4, MTND4P34, RP11-382F24.1, MS4A8, CLEC19A, MAGEB4, HM190170.1, THAP12P5, SPPL2C, RP11-659P15.2, VN1R5, NXNP1, DUX4L16, STATH, CALCA, TRIM49D2, OR2Y1, RP11-404F10.6, LRRN1, OR4D7P, NIPA2P1, RP11-126O22.4, UGT2A3, BEND3,
AC098826.5, MROH2A, AC073135.8, CICP6, OR9L1P, GPR6, OR2M4, EXOGP1, CLDN3, REXO1L12P, PGBP, NKX1-2, NMNAT1P2, GOLGA6B, HPDL, CICP18, SIGLEC28P, BSNDP4, RP11-1360M22.2, RP11-810K23.6, AC079355.1, CCDC187, CENPUP1, OR52M2P, TMEM151B,
MRGPRX4, RESP18, TSPY3, AC103564.6, RP11-294C11.1, DUX4L35, MYO5BP2, EIF4BP4, RP13-266I11.1, SLC9B1P2, RP11-272P10.3, UGT1A12P, PPP1R14BP5, CCNB2P1, AGGF1P5, AC243734.1, GOLGA8CP, KRTAP13-4, CXCR2P1, PATZ1, ZDHHC20P4, TCP10L3, FOXD4L4, TUBA3GP, NLRP13
